microRNA set: Disease of Metabolism
Species: Homo sapiens
Database: miEAA, HMDD precursor

microRNAs (3):
hsa-mir-34a hsa-mir-33a hsa-mir-223
